dolichyl monophosphate biosynthetic process
Drosophila melanogaster, Gene Ontology annotations

The chemical reactions and pathways resulting in the formation of dolichyl monophosphate, a phosphorylated dolichol derivative.

Identifier: GO:0043048
Synonyms: dolichyl monophosphate anabolism; dolichyl monophosphate biosynthesis; dolichyl monophosphate formation; dolichyl monophosphate synthesis
Parent terms: is a phospholipid biosynthetic process
Aspect: biological process
Evidence codes: IBA biological aspect of ancestor; IEA electronic annotation; ISS sequence or structural similarity

Genes annotated directly (7):
- CG11200 (uncharacterized protein): involved in, ISS
- CG7840 (uncharacterized protein): involved in, IEA; ISS; IBA
- Dhdds (Dehydrodolichyl diphosphate synthase subunit): involved in, ISS
- Dolk (Dolichol kinase): involved in, ISS; IBA
- Dpm1 (Dolichyl-phosphate mannosyltransferase subunit 1): involved in, IEA
- Dpm2 (Dolichyl-phosphate mannosyltransferase subunit 2): involved in, IEA
- Tango14 (Transport and Golgi organization 14): involved in, IEA; IBA
